positive regulation of amyloid-beta formation
Homo sapiens, Gene Ontology annotations

Any process that activates or increases the frequency, rate or extent of amyloid-beta formation.

Identifier: GO:1902004
Synonyms: positive regulation of beta-amyloid formation; up regulation of beta-amyloid formation; up-regulation of beta-amyloid formation; upregulation of beta-amyloid formation
Parent terms: is a regulation of amyloid-beta formation; is a positive regulation of amyloid precursor protein catabolic process
Regulates: positively regulates amyloid-beta formation
Aspect: biological process
Evidence codes: IBA biological aspect of ancestor; IDA direct assay; IEA electronic annotation; IGI genetic interaction; IMP mutant phenotype; ISS sequence or structural similarity

Genes annotated directly (22):
- ABCA2 (ATP binding cassette subfamily A member 2): acts upstream of, IMP (has output APP; has output APP) PMID:22086926 | involved in, ISS (occurs in hippocampal neuron) PMID:22086926
- ABCG1 (ATP binding cassette subfamily G member 1): involved in, IDA PMID:17293612
- APOE (apolipoprotein E): involved in, IDA (occurs in neuron) PMID:24154541; IDA (causally upstream of negative regulation of postsynaptic membrane organization) PMID:24259049
- CASP3 (caspase 3): involved in, IDA PMID:17553422; IEA
- CHRNA7 (cholinergic receptor nicotinic alpha 7 subunit): involved in, ISS (has output APP; happens during prime adult stage; occurs in hippocampal formation; has input UniProtKB:P12023; has input APP); IEA
- CLU (clusterin): involved in, ISS; IEA
- CSNK1E (casein kinase 1 epsilon): involved in, IEA
- EFNA1 (ephrin A1): involved in, IDA (has input APP) PMID:24217950
- EPHA4 (EPH receptor A4): involved in, IGI with EFNA1 (has input APP) PMID:24217950
- GSAP (gamma-secretase activating protein): involved in, IDA PMID:20811458; IBA; IEA
- GSK3A (glycogen synthase kinase 3 alpha): involved in, IGI with GSK3B PMID:12761548; IMP (occurs in neuron) PMID:12761548
- IFNG (interferon gamma): involved in, IGI with APP, MAPT, PSEN1 (occurs in hippocampal formation) PMID:19808651; ISS (occurs in glial cell); ISS (occurs in neuron)
- IFNGR1 (interferon gamma receptor 1): involved in, ISS (occurs in glial cell); ISS (occurs in hippocampal formation; occurs in cerebral cortex); IEA
- LRRTM3 (leucine rich repeat transmembrane neuronal 3): acts upstream of or within, IMP PMID:17098871
- MIR206 (microRNA 206): involved in, IDA (occurs in microglial cell; part of positive regulation of neuroinflammatory response) PMID:27277332
- PICALM (phosphatidylinositol binding clathrin assembly protein): involved in, IMP PMID:24577224
- RECK (reversion inducing cysteine rich protein with kazal motifs): involved in, IDA PMID:33731436
- RELA (RELA proto-oncogene, NF-kB subunit): acts upstream of, ISS PMID:21329555
- ROCK2 (Rho associated coiled-coil containing protein kinase 2): involved in, IMP (has input APP; has output APP; occurs in cerebral cortex neuron; occurs in dentate gyrus molecular layer; has output APP) PMID:24305806
- SLC2A13 (solute carrier family 2 member 13): involved in, IGI with APP PMID:26094765
- SP1 (Sp1 transcription factor): acts upstream of, IMP PMID:14701757
- TNF (tumor necrosis factor): involved in, ISS (occurs in astrocyte; occurs in neuron); IEA

Complexes and other annotated entities (1):
- Amyloid-beta protein 42 oligomeric complex: involved in, IGI with UniProtKB:P04925 PMID:23386614
